Transcription factor: SNAI1 (snail family transcriptional repressor 1)
Species: Homo sapiens
Database: ChEA3, Enrichr query co-occurrence library
Content: the 300 genes that most often appear with the factor in gene lists submitted for enrichment analysis

Co-occurring genes (299):
EGR1, SERPINE1, SOCS3, BHLHE40, FOS, THBS1, CCN1, JUN, GADD45B, ATF3, JUNB, MYC, IER3, CDKN1A, DLEC1, KLF4, DUSP12, CCN2, PTGS2, HBEGF, PXDN, COL1A1, PLAUR, DUSP5, NR4A1,
DDIT4, GATD3, SGK1, ID1, NCOA3, ADM, TGM2, HOOK2, FN1, EGR2, RUNX1, ZFP36, ID3, CCL2, TINAGL1, LOXL2, CEBPB, FOSB, RGS16, FOSL1, GDF15, COL5A1, AURKB, SPHK1, TGFBI,
LIF, DDR2, ICAM1, CXCL10, CCND1, VEGFA, HMOX1, TNFAIP3, FOSL2, BCL3, MAFB, DUSP6, CYP1B1, IL6, IGFBP3, MAFF, MMP2, PLAU, SNAI2, INHBA, TIMP1, ANGPTL4, CXCR4, TNC, GEM,
ETS1, ADAMTS1, CD44, RGS2, PHLDA1, SPARC, VIM, PTP4A3, CNTN1, TIMP3, ITGA5, NR4A2, FSCN1, ERRFI1, CXXC1, COL4A1, EMP1, ETS2, PMEPA1, ID2, CXCL12, RHOB, TNFRSF12A, PRDM1, PDGFRA,
EPHA2, GFPT2, SMAD7, EDN1, BGN, COL6A2, LOX, GADD45G, TRIB1, SOX9, IGFBP4, COL1A2, CSRNP1, MT2A, LONP1, TGFB2, GADD45A, COL4A2, BTG2, PDGFRB, KLF6, LGALS1, NFKBIA, VCAN, PMAIP1,
MMP14, COL3A1, SERPINH1, PGF, SMIM29, PTX3, FBN1, NR4A3, ADAM19, FST, SPRY4, TBX3, SLC7A5, THBS2, THBD, SERPINE2, EGR3, SDC4, TAGLN, PLK2, HAS2, GLIPR2, TNFAIP2, KLF10, IGFBP5,
EPAS1, PLK3, SLC2A3, SEMA7A, IL1B, COL6A1, JAG1, CEBPD, CSF1, CRISPLD2, LRIG1, CAV1, DUSP2, IRF1, KLF2, CXCL2, RASD1, IER5, ADAM12, DUSP4, FOXC1, FSTL1, NDRG1, LMNA, TNFAIP6,
NELL2, LPAR1, TGFB1, TM4SF1, HSPB1, BCL6, FGFR1, LTBP3, MMP9, ITGB3, CXCL1, UPP1, ARL4C, NOTCH1, WNT5A, PFKFB3, COL5A2, SERTAD1, NNMT, UNC5B, DPYSL3, MGP, AKAP12, SOX4, ACTA2,
CCN4, EFNB2, HHAT, PPP1R15A, FBLN2, CCND2, OSER1, ENC1, PLPP3, ADAMTS4, DAB2, NFKBIZ, COL6A3, SLC2A1, GJA1, FHL2, SERPINB8, SERPINF1, COL18A1, IER2, CITED2, C3, CREB3L1, SLC16A3, SIK1,
LOXL1, ANXA1, PRRX1, HIC1, F2R, VSIG2, COL12A1, SOCS1, TGFBR2, NFIL3, VCAM1, PXMP2, RND1, SPSB1, ETV4, SDC1, ZFP36L1, KRT18, LFNG, SULF2, TGIF1, BCAT1, SLC7A11, PLAT, TUBB6,
LEF1, MCAM, MSX1, RGCC, ZC3H12A, HIF1A, NES, BMP2, ABCA1, RRAD, S100A6, NRP1, RRM2, PRNP, LRRC32, CD248, ZEB2, CCDC80, OLFML3, NID1, S1PR3, BASP1, ACKR3, G0S2, NT5E,
PGAP3, IGFBP7, MRC2, DUSP10, IER5L, TRIB3, CAVIN1, CRABP2, CXCL8, CDH11, HMGA1, TWIST1, NEDD9, CDH2, AXL, SMAD6, ZFP36L2, ANGPTL2, RARA, TGFB3, TFPI2, MYL9, ITM2C, VDR
